SCRT1 (scratch family transcriptional repressor 1) (part 1 of 4)
Homo sapiens, UniBind robust binding sites

Method: ChIP-seq peaks with a well-placed motif match, within 1000 bases of a transcription start site; from most of the collection's experiments

Genes with a site, most supported first (8217):
MIB2, GNB1, RER1, PRXL2B, KCNAB2, ENSG00000233268, CTNNBIP1, AL139424.3, FBLIM1, RPS16P1, ENSG00000227959, CPLANE2, RPL22P3, ENSG00000230035, AL137127.1, VWA5B1, HTR1D, UBXN11, HMGN2, RPS6KA1, LOC124904769, KDF1, SYTL1, AL445490.1, TRNAU1AP,
KPNA6, ENSG00000254553, ZBTB8B, S100PBP, YARS1, TRAPPC3, MAP7D1, MYCL-AS1, ENSG00000215893, RNU5D-1, TMEM69, MAST2, DMBX1, EFCAB14, CDKN2C, FAF1, LINC01562, RNU7-95P, USP24, MYSM1, ATG4C, RPL19P3, PDE4B, DNAI4, MIER1,
ENSG00000289394, SLC35D1, SSX2IP, LRRC8C, LRRC8C-DT, ENSG00000271949, DR1, ENSG00000223745, BCAR3, MIR760, AL049796.1, CNN3, ENSG00000235501, SLC35A3, AC118553.1, ENSG00000283761, PSRC1, ENSG00000228703, KCNC4, MOV10, DENND2C, MIR320B1, ENSG00000206828, LINC00869, BOLA1,
H2AC20, H2AC21, H2BC21, RNU6-662P, NUP210L, IL6R-AS1, ENSG00000289103, GBA1LP, MSTO1, AL353807.2, Y_RNA, MIR5187, GORAB, GORAB-AS1, ENSG00000231424, RC3H1, LRRN2, LAMB3, NSL1, TATDN3, BPNT1, MIA3, STUM, DESI2, SCCPDH,
LOC124902532, LINC00707, ENSG00000285988, ENSG00000289920, ENSG00000235410, HACD1, MLLT10, SKIDA1, AL358780.1, KIAA1217, MYO3A, ODAD2, AL390866.1, CREM, RASGEF1A, CHAT, AL133551.1, P4HA1, ENTPD1, TM9SF3, GSTO1, SFXN4, TACC2, INSYN2A, GLRX3,
IFITM1, PGAP2, STIM1, MIR4687, RRM1, RRP8, ILK, CALCP, NCR3LG1, AC124798.2, BDNF, EIF3M, PRRG4, AC068205.2, ENSG00000289990, PACSIN3, FADS3, LINC02733, PLAAT3, MALAT1, AP000769.2, SLC29A2, NPAS4, RBM4, SPTBN2,
NDUFA3P2, PPFIA1, ENSG00000289074, DHCR7, DHCR7-DT, KRTAP5-14P, PLEKHB1, UCP2, AP003717.4, NDUFC2, NDUFC2-KCTD14, PICALM, TAF1D, BKGD, ENSG00000284057, ENSG00000245552, BIRC3, ZC3H12C, FXYD6, FXYD6-FXYD2, MCAM, LOC124902860, ENSG00000255790, SSPN, PKP2,
SCAF11, CACNB3, LIMA1, TMT1A, ENSG00000289695, DAZAP2, RNU6-574P, KRT80, SPRYD3, HOXC4, ENSG00000273046, INHBE, SAXO6, KRR1, AMDHD1, UQCC6, SLC41A2, ENSG00000277715, TMEM263, CRY1, AC078929.1, LOC124900333, ENSG00000280110, MIR619, ALKBH2,
GLTP, AC007834.1, HVCN1, NAA25, TRAFD1, HRK, FBXW8, RPLP0, AC027290.1, TNFRSF19, FRY, ENSG00000279025, FREM2, ELF1, WBP4, DGKH, TSC22D1-AS1, RB1, RB1-DT, DLEU2, ENSG00000176124, ENSG00000275559, ENSG00000276089, AL158195.1, THSD1,
RNY1P5, AL353660.1, SLAIN1, POU4F1, TGDS, ABCC4, TUBGCP3, PCID2, CUL4A, TMEM255B, SALL2, PSME1, AL163953.1, ATG14, ZBTB25, ZBTB1, MAX, PALS1, ARG2, AL359317.1, AL133445.3, SRSF5, TTC9, TTC9-DT, ENSG00000259115,
ENSG00000269945, EIF2B2, RNU4ATAC14P, IRF2BPL, AC007686.3, ENSG00000284959, AL136040.2, AL162171.1, KCNK13, GLRX5, SNHG10, SCARNA13, CYP46A1, AL137779.1, CINP, TECPR2, SIVA1, TJP1, AC022613.2, SLC12A6, GPR176, GPR176-DT, C15orf62, UBR1, TMEM62,
ELL3, SERF2, ENSG00000262560, SQOR, DTWD1, FAM227B, NEDD4, VPS13C, ENSG00000259251, AC011939.2, MIR4312, TMEM266, ISL2, SCAPER, ENSG00000261303, CEMIP, ENSG00000230373, ENSG00000291260, WDR73, MRPS11, MRPL46, HAPLN3, FAM169BP, WFIKKN1, RHOT2,
SYNGR3, AC005606.2, ECI1, ABCA17P, PAM16, ABCA15P, UBFD1, EARS2, CACNG3, ZKSCAN2, ZKSCAN2-DT, CLN3, ENSG00000261832, RABEP2, DOC2A, CTF1, ORAI3, MYLK3, GPT2, ENSG00000279019, AC018557.3, AC009097.2, PHLPP2, AC009097.4, GABARAPL2,
NUDT7, KLHDC4, METTL16, MED11, AC091153.4, WSCD1, MIR324, TTC19, ZSWIM7, SPECC1, AC010761.4, NUFIP2, ABHD15, COPRS, LRRC37B, ENSG00000264300, AC005899.8, ENSG00000242660, THRA, WIPF2, TNS4, KRTAP4-9, KRTAP4-12, KRTAP4-5, KRTAP4-4,
KRTAP4-2, KRTAP9-1, ENSG00000248807, KRTAP9-2, KRTAP9-4, KRTAP9-9, KRTAP9-6, ENSG00000229351, KRTAP9-7, HAP1, SP2, ENSG00000264920, MIR4736, RNF43, ENSG00000285897, SEPTIN4-AS1, AC005821.2, TEX2, AC006947.1, AMZ2, AC005332.4, ENSG00000290793, CASKIN2, LINC01987, TIMP2,
ENSG00000280351, AC027601.4, SLC25A10, AC129510.2, CSNK1D, ENSG00000287737, TGIF1, ENSG00000262001, ENSG00000266149, MTCL1, GACAT2, LIPG, POLI, ENSG00000277324, TCF4, HMSD, DSEL, DSEL-AS1, TMX3, MBP, PRSS57, POLR2E, PLK5, AC005256.1, ENSG00000252408,
TJP3, SAFB2, ZNF561-AS1, KRI1, SLC44A2, TMED1, C19orf38, ZNF700, ENSG00000267179, BEST2, BRME1, CC2D1A, PALM3, EPS15L1, ENSG00000289330, BST2, BISPR, RPL18A, SUGP1, MAU2, FXYD3, AC022144.1, HNRNPUL1, TMEM91, ENSG00000255730,
PHLDB3, CCDC8, LIG1, ZSWIM9, MAMSTR, IZUMO1, LOC105372432, PLEKHA4, NR1H2, CHMP2A, ENSG00000236008, ATP6V1C2, RTKN, SEMA4C, ENSG00000234997, ENSG00000279957, NR4A2, PDE11A, RN7SL753P, ZDBF2, NHEJ1, NOP56, MIR1292, TRMT6, MCM8,
ENSG00000286235, TMX4, ENSG00000229766, NANP, ZNF337-AS1, ENSG00000226465, AL031668.1, ENSG00000204183, PABPC1L, SDC4, RNU6-563P, UBE2V1, AL391097.3, AURKA, CSTF1, PRELID3B, LAMA5, LOC105372725, PTK6, CFAP298, CFAP298-TCP10L, AP000697.1, AP001505.1, SLC19A1, YPEL1,
PPM1F, ENSG00000215464, CRYBB2, ENSG00000231933, EIF3D, MIR6820, AL022318.1, MOV10L1, LMCD1, AC034187.1, AC022007.1, VGLL4, MKRN2OS, RFTN1, UBE2E1, THRB, ENSG00000228791, CTNNB1, ENSG00000271192, FYCO1, ENSG00000288717, DHX30, AC134772.1, ENSG00000228350, WDR6,
ENSG00000207922, MANF, ENSG00000288988, ABHD14B, ABHD14A-ACY1, ABHD14A, ENSG00000272762, ENSG00000173366, PPM1M, TWF2, MAGI1-IT1, MAGI1, FOXP1, LOC105377155, PPP4R2, RIOX2, COL8A1, EFCAB12, PCCB, SERP1, SELENOT, IQCJ-SCHIP1, PDCD10, SERPINI1, ENSG00000206120,
SEC62, FHL1P1, ANAPC15P2, CCDC39-AS1, CCDC39, AC084211.1, ATP11B, ENSG00000240063, VPS8, EHHADH, MIR5588, NMRAL2P, FLJ42393, MB21D2, ENSG00000271483, LINC01972, LINC01968, PPP1R2, AC069213.1, DLG1, DLG1-AS1, ENSG00000289983, JAKMIP1-DT, MRFAP1L2, LINC02482,
TAPT1, TAPT1-AS1, ENSG00000283219, RBPJ, SMIM14, SMIM14-DT, SPMAP2L, PPBPP1, SNCA, SNCA-AS1, LAMTOR3, SNHG8, SNORA24, USP53, ENSG00000178636, NDUFC1, NAA15, OTUD4, EDNRA, LRBA, ENSG00000250350, GUCY1A1, PALLD, WWC2, WWC2-AS2,
FAM149A, ENSG00000248925, PDCD6, PDCD6-AHRR, CEP72, OTULIN, OTULIN-DT, RETREG1-AS1, RAI14, ENSG00000224993, PDE4D, ADAMTS6, TNPO1, ARHGEF28, ANKRD31, LYSMD3, CCDC112, COMMD10, ENSG00000271918, SNX2, FBN2, ISOC1, ENSG00000249421, DDX46, NME5,
CTNNA1, CTNNA1-AS1, IGIP, NR3C1, DPYSL3, ENSG00000253630, CLINT1, ENSG00000254328, LINC01411, CEP192P1, AC139493.2, AC138956.2, PROP1, PHYKPL, MAPK9-DT, LINC01962, DUSP22, GMDS, GMDS-DT, ENSG00000270504, ERVFRD-1, RNF182, JARID2, JARID2-AS1, CDKAL1,
H2BC12, POM121L2, ZSCAN16, ENSG00000251608, TRIM10, DHX16, MDGA1, DLK2, NFKBIE, CLIC5, FBXO9, LOC128031835, LRRC1, DST, ENSG00000231441, SIM1, TBC1D32, AHI1, AHI1-DT, HEBP2, ENSG00000215878, ENSG00000229017, SERAC1, GTF2H5, WTAP,
GET4, ENSG00000235944, ENSG00000291099, ITGB8, ITGB8-AS1, SP4, MIR148A, ENSG00000288962, SKAP2, HOTAIRM1, ENSG00000274396, ENSG00000274864, ENSG00000276771, ENSG00000277694, STK17A, OGDH, H2AZ2, SNORA5B, SNORA5C, SNORA5A, VOPP1, AUTS2, STX1A, AKAP9, LRRD1,
AC007566.1, BET1, LMTK2, BAIAP2L1, TMEM130, ARPC1A, ENSG00000284292, LOC105375421, ZNF3, AC073842.1, SH2B2, ORAI2, DNAJC2, PSMC2, LRRN3, CADPS2, UBE2H, CEP41, EZH2, ATP6V0E2, ATP6V0E2-AS1, PAXIP1, PAXIP1-DT, MNX1-AS2, DNAJB6,
AC100810.3, ERI1, PPP1R3B, ENSG00000248538, PSD3, FGF17, ENSG00000287185, FBXO16, MIR4288, INTS9, HMBOX1, SARAF, AC044849.1, WRN, PURG, TTI2, SNORD13, PLPBP, ASH2L, ASNSP1, UBE2V2, SULF1, ZFAND1, E2F5, AC011773.1,
ENSG00000260493, OSGIN2, SLC26A7, TRIQK, NDUFAF6, MATN2, ZNF706, MAL2, COL14A1, AC016405.2, CYP11B1, CYP11B2, AF235103.3, KDM4C, ZDHHC21, TZMP1, TOPORS, ENSG00000288684, SUGT1P1, NFIL3, NINJ1, NR4A3, ZNF483, KIAA1958, ENSG00000230185,
FBXW2, B3GALT9, TRAF1, RABGAP1, ENSG00000286718, ZBTB43, DPM2, PTGES2, PTGES2-DT, GOLGA2, SWI5, LINC01503, RALGDS, LCN10, CCDC183, LRRC26, CD99P1, MIR6089, LINC03112, PPEF1, ZFX, NYX, SUV39H1, FOXO4, NONO,
CITED1, FTX, UPRT, ENSG00000288597, TMSB15B, ENSG00000231728, ZCCHC18, ENSG00000234564, APLN, HPRT1, SMIM10L2B, ENSG00000225125, FLNA, AC245140.3, LINC01409, ENSG00000291215, HES4, ISG15, AL645608.1, C1QTNF12, ENSG00000230415, MIR6726, INTS11, CPTP, ANKRD65,
TMEM52, PRKCZ, PRKCZ-DT, AL592464.2, ARHGEF16, MEGF6, TPRG1L, TP73, C1orf174, LINC01134, CHD5, ENSG00000285629, ACOT7, PLEKHG5, ZBTB48, KLHL21, DNAJC11, ENSG00000228750, PER3, Z98884.1, ENSG00000238290, ENSG00000232848, SLC45A1, RERE, ENSG00000232912,
ENSG00000270282, ENO1, ENO1-AS1, SLC2A5, MIR34A, LNCTAM34A, TMEM201, PIK3CD, PGD, TARDBP, UBIAD1, MTHFR, ENSG00000278852, PLOD1, TNFRSF8, PDPN, AL357873.1, TMEM51, TMEM51-AS1, TMEM51-AS2, DNAJC16, TMEM82, UQCRHL, HSPB7, CLCNKB,
FAM131C, ENSG00000237276, ENSG00000225710, ENSG00000186301, CROCCP2, BX284668.6, CROCC, ATP13A2, ENSG00000288636, PADI2, ENSG00000236648, AL357509.1, CAPZB, RNF186, PLA2G2F, RPS4XP4, PINK1, MIR6084, PINK1-AS, ENSG00000235432, KIF17, SH2D5, AL663074.1, ENSG00000228823, NBPF3,
ENSG00000283234, CELA3B, CELA3A, C1QC, AL109936.6, ASAP3, GALE, CNR2, PNRC2, MYOM3, ENSG00000230703, GRHL3, STPG1, NIPAL3, RCAN3, RCAN3AS, ENSG00000233419, SYF2, AL031432.4, RHCE, LDLRAP1, SELENON, PAQR7, STMN1, MIR3917,
EXTL1, ARID1A, ENSG00000290006, GPN2-AS1, NR0B2, NUDC, NPM1P39, MAP3K6, WASF2, IFI6, RPA2, SMPDL3B, XKR8, AL512288.1, EYA3, ATP5IF1, ENSG00000290123, AL353622.2, SNHG12, SNORA44, SNORA16A, TAF12, ENSG00000229388, EPB41, MATN1,
LINC01778, SDC3, RN7SL371P, PUM1, EEF1A1P46, TINAGL1, ENSG00000229167, HCRTR1, PEF1, ENSG00000235790, AC114488.3, ADGRB2, MIR4254, KHDRBS1, DCDC2B, EIF3I, LCK, HDAC1, SYNC, AK2, ENSG00000278997, AL662907.3, AL513327.3, ZSCAN20, MIR552,
GJB4, GPR199P, TMEM35B, ENSG00000284773, ZMYM1, AGO3, AL139286.2, AC117945.1, LOC124904023, MIR6732, RSPO1, INPP5B, SF3A3, POU3F1, AL390839.2, AL442071.2, AL442071.1, PABPC4-AS1, PABPC4, HEYL, BMP8B, LOC101929536, MYCL, CAP1, PPT1,
RLF, TMCO2, GTF2F2P2, AC119677.1, ENSG00000204060, EDN2, HIVEP3, CCDC30, TMEM269, EBNA1BP2, CFAP57, MIR6733, AL139289.3, ELOVL1, ENSG00000288772, MED8, SZT2, HYI, HYI-AS1, ST3GAL3, ARTN, ATP6V0B, ENSG00000285649, SLC6A9, LOC107984948,
ENSG00000227994, ERI3, TMEM53, ARMH1, RNU5F-1, PTCH2, EIF2B3, UROD, PPIAP36, TESK2, PRDX1, ENSG00000225447, GPBP1L1, KLHL27, NSUN4, ENSG00000291138, TMEM275, MKNK1, CYP4B1, CYP4Z2P, CYP4A27P, CYP4A44P, AL691459.1, ENSG00000291246, SLC5A9,
MTND2P29, MIR4421, MIR6500, AC104170.2, NRDC, TXNDC12, BTF3L4, CC2D1B, AL513218.2, ENSG00000224680, TUT4, AL591167.1, EEF1GP7, GPX7, AC099677.4, ENSG00000230953, CPT2, AC119428.2, GLIS1, NDC1, YIPF1, DIO1, IFT25, TCEANC2, TMEM59,
MIR4781, AL035415.1, ENSG00000237173, PARS2, CIMAP2, DHCR24, AC096536.2, ENSG00000231095, PIGQP1, ENSG00000225475, AL360295.1, ENSG00000236888, DAB1-AS1, OMA1, AL035411.3, AC093424.1, HOOK1, NFIA, RNU6-1177P, USP1, ALG6, ENSG00000116652, PGM1, ROR1-AS1, CACHD1,
ENSG00000185031, MIR101-1, MIR3671, AK4, RNU2-15P, IL23R, IL12RB2, ENSG00000235200, HNRNPCP9, DIRAS3, ARL5AP3, LINC01707, CASP3P1, ZRANB2, ZRANB2-DT, RPL17P6, AK5, ADH5P2, RPL7P10, AL138799.2, AL157944.1, PRKACB, ENSG00000271576, SAMD13, CTBS,
ENSG00000284882, LPAR3, MCOLN3, ENSG00000280099, SYDE2, DDAH1, AC092807.1, ZNHIT6, HS2ST1, LINC01140, LINC01364, RNA5SP52, PKN2-AS1, CAPNS1P1, GBP1P1, LRRC8B, AL596214.1, ENSG00000226394, ENSG00000231613, AL161797.1, ENSG00000229201, AC091614.1, HFM1, LPCAT2BP, GFI1,
ENSG00000289544, RN7SL440P, RPL21P26, SLC44A3, SLC44A3-AS1, TLCD4, TLCD4-RWDD3, LINC01761, DPYD-AS1, DPYD, AGL, ENSG00000226952, RTCA, CDC14A, AL589990.1, SLC30A7, LOC124900440, LOC100131348, PRMT6, PRPF38B, STXBP3, CLCC1, PSMA5, SYPL2, GNAT2,
AMPD2, GSTM4, GSTM2, GSTM5, AL160006.1, KCNA2, KCNA3, AL360270.1, CHIA, DDX20, LOC101928718, KCND3, SLC16A1, ENSG00000226419, MAGI3, DCLRE1B, AP4B1, ENSG00000270780, SYT6, MRPL57P1, NRAS, TSPAN2, ENSG00000233730, VANGL1, SLC22A15,
ATP1A1, AL390066.1, MIR548AC, LINC02868, PTGFRN, TRIM45, VTCN1, REG4, NOTCH2P1, ENSG00000290999, MTIF2P1, ENSG00000242943, NUDT17, ANKRD35, ENSG00000244619, TXNIP, RNA5SP536, ENSG00000230832, FMO5, LINC00624, ENSG00000289419, ACP6, GJA5, AC241644.2, PDZK1P1,
ENSG00000232265, RNA5SP57, RNVU1-22, RNVU1-2, MIR6077, VPS45, ENSG00000285184, C1orf54, TARS2, ADAMTSL4, ENSG00000203804, ENSA, RNU6-1309P, ARNT, CTXND2, ENSG00000259357, CERS2, ANXA9, BNIPL, TIPE2, VPS72, PIP5K1A, SELENBP1, PSMB4, CGN,
TUFT1, AL365436.2, AL589765.1, CRCT1, LCE2A, KPRP, LCE1F, SPRR1B, SPRR2E, RPLP0P4, S100A6, S100A4, S100A16, S100A14, S100A1, S100A13, SNAPIN, MIR8083, CRTC2, SLC39A1, CREB3L4, AL358472.3, JTB, JTB-DT, TPM3,
MIR190B, HAX1, ENSG00000278694, UBE2Q1, KCNN3, PBXIP1, LENEP, ZBTB7B, EFNA4, EFNA4-EFNA3, SLC50A1, THBS3-AS1, GBA1, HCN3, FDPS, POU5F1P4, ENSG00000287839, ARHGEF2, RAB25, PMF1, PMF1-BGLAP, BGLAP, SMG5, TMEM79, TSACC,
CCT3, MEF2D, HAPLN2, BCAN-AS2, MRPL24, HDGF, AL590666.5, KRT8P45, ETV3L, ENSG00000286073, CD5L, LINC01704, RPS10P8, CFAP45, PIGM, KCNJ10, ATP1A4, PEA15-AS1, COPA, NCSTN, AL121985.1, ENSG00000233691, F11R, TSTD1, ENSG00000270149,
ENSG00000289121, UFC1, USP21, PPOX, ENSG00000290115, AL831711.1, RPL31P11, NOS1AP, MIR556, ENSG00000227243, CCDC190, FMO7P, RNA5SP65, POU2F1, ENSG00000272205, MPZL1, MPC2, DCAF6, TIPRL, SFT2D2, ANKRD36BP1, ENSG00000227722, SCYL3, ENSG00000232959, FMO1,
PRDX6-AS1, PRDX6, ENSG00000289426, DARS2, CENPL, RC3H1-DT, RABGAP1L, GPR52, RABGAP1L-AS1, TNN, TNR, LOC100129734, ENSG00000237514, BRINP2, C1orf220, RALGPS2, ENSG00000273062, FAM20B, TOR3A, LOC124900429, ENSG00000231564, ENSG00000225711, ABL2, CEP350, AL353708.1,
AL390718.1, LHX4, ENSG00000230124, XPR1, CACNA1E, GLUL, RNASEL, RGS16, LINC01686, RGS8, LAMC2, RGL1, ARPC5, TSEN15, ENSG00000285847, EDEM3, NIBAN1, ENSG00000260976, ENSG00000228238, ENSG00000150732, SCARNA18B, GLRX2, LHX9, NEK7, EEF1A1P44,
ENSG00000229747, ENSG00000233827, LOC124900414, INAVA, TNNI1, PHLDA3, CSRP1, LMOD1, RNPEP, ELF3, ENSG00000234678, AL691482.3, GPR37L1, ARL8A, LGR6, RNU6-89P, PPP1R12B, ACTG1P25, ENSG00000291234, PPFIA4, LINC01353, ENSG00000288925, ATP2B4, LAX1, SNRPE,
ETNK2, RNA5SP75, TMCC2, MIR135B, CDK18, ENSG00000236942, RAB29, AC119673.1, RHEX, AVPR1B, AVPR1B-DT, DYRK3, DYRK3-AS1, PIGR, PFKFB2, YOD1, AL445493.3, AL445493.2, AL137789.2, ENSG00000228081, MIR205, CAMK1G, G0S2, ENSG00000236136, TRAF3IP3,
C1orf74, ENSG00000226986, AC092017.4, LINC00467, ENSG00000287033, AC105275.2, ENSG00000288738, AL356310.1, NEK2, NEK2-DT, PACC1, ATF3, GARIN4, ENSG00000237980, ENSG00000235182, ENSG00000287008, KCNK2, TGFB2-OT1, LINC02869, AL360093.1, SLC30A10, ENSG00000218283, RPLP0P5, MTARC2, MTARC1,
ENSG00000286231, LINC02817, RNU6-403P, LINC02257, AL592148.3, BROX, AIDA, DISP1, AL929091.1, SUSD4, TP53BP2, ENSG00000288999, SEPTIN7P13, FBXO28, ENSG00000236773, DEGS1, ENSG00000229742, RNU6-1008P, CNIH3, CNIH3-AS2, DNAH14, SRP9, EPHX1, LEFTY2, LINC01703,
ENSG00000270598, LIN9, PARP1, ENSG00000223282, ENSG00000288674, COQ8A, ENSG00000278180, ZNF678, ENSG00000230005, PRSS38, MIR5008, LINC02809, ARF1, ENSG00000227625, H2AC25, H2BC26, RHOU, LINC02815, RAB4A, RAB4A-AS1, CCSAP, RN7SKP276, URB2, TAF5L, GALNT2,
GNPAT, FSAF1, ENSG00000223982, RNU5A-5P, AL353052.2, ENSG00000224436, RN7SL299P, RNU1-74P, PCNX2, ENSG00000251508, AL360006.1, MIR4427, ENSG00000236244, COA6, COA6-AS1, TARBP1, AL161640.2, LOC124900421, ENSG00000289057, ENSG00000282097, LNCATV, ENSG00000258082, LINC01348, RBM34, ENSG00000289114,
GNG4, MIR1537, LYST, NID1, ENSG00000235371, EDARADD, LGALS8, AL359921.2, MTR, ENSG00000289628, YWHAQP9, LOC105373220, AC093426.2, RPS7P5, ENSG00000272865, AL606534.2, SDCCAG8, CEP170, AKT3-IT1, AKT3, LINC02774, ENSG00000289055, AL590483.2, ENSG00000225401, HNRNPU,
SMYD3, TUBB8, IL9RP2, ZMYND11, RNA5SP298, GTPBP4, AL359878.1, WDR37, ENSG00000231743, ENSG00000289597, PFKP, PITRM1-AS1, PITRM1, AL139280.2, AL356433.1, KLF6, ENSG00000288755, UCN3, ENSG00000205488, LOC105376381, TASOR2, FBH1, IL15RA, ENSG00000289934, PRKCQ,
PRKCQ-AS1, ENSG00000238266, ENSG00000285845, ENSG00000270811, ITIH5, ENSG00000233990, ENSG00000289897, LOC124902542, ENSG00000270111, ENSG00000289328, SFTA1P, AL136369.2, ENSG00000280086, USP6NL, PROSER2, SEC61A2, MIR548AK, MIR4481, CCDC3, Metazoa_SRP, ENSG00000182531, ENSG00000237470, NMT2, PTER, CACNB2,
ARL5B, AIFM1P1, ENSG00000232497, ENSG00000236777, AL158211.1, AL158211.2, AL158211.4, ARMC3, ENSG00000229932, ENKUR, HIRAP1, RNU6-632P, GAD2, ENSG00000236894, LRRC37A6P, ENSG00000290843, ENSG00000213770, MPP7, ENSG00000282996, ENSG00000271220, ENSG00000232624, MIR938, SVIL, ENSG00000288874, MTPAP,
RN7SL241P, LOC105376478, LOC105376479, ZNF438, ENSG00000286694, ARHGAP12, AL353600.1, ENSG00000288987, CUL2, RNU6-1167P, GJD4, AL355300.1, ZNF33A, ENSG00000275675, ZNF37A, ENSG00000283930, LINC00839, ZNF37BP, ENSG00000272319, ENSG00000277479, MIR5100, ENSG00000285712, SNORD3J, ZNF485, CAP1P2,
ENSG00000223910, ENSG00000228426, ENSG00000226808, AL139237.1, LINC02659, ZFAND4, PARGP1, TIMM23, NCOA4, RNA5SP311, PTPN20, ENSG00000251079, ENSG00000254929, ENSG00000290453, ARHGAP22, ENSG00000233665, AC069547.2, ENSG00000231345, MIR605, AC069079.1, CSTF2T, DKK1, PRKG1-AS1, AC036101.1, AL355314.1,
CISD1, IPMK, MRLN, CCDC6, ANK3, ENSG00000122872, ZNF365, ENSG00000285837, LOC283045, LOC124902436, JMJD1C, REEP3, LOC105378333, ENSG00000228065, DNAJC12, HERC4, STOX1, DDX21, SRGN, HK1, TSPAN15, AIFM2, SAR1A, ENSG00000229097, LRRC20,
PALD1, ADAMTS14, PCBD1, LINC02622, UNC5B-AS1, SLC29A3, VSIR, ENSG00000289592, RN7SL840P, MRPS16, ENSG00000227540, RNU6-883P, SYNPO2L-AS1, RNA5SP320, BMS1P4-AGAP5, GLUD1P3, BMS1P4, ENSG00000290737, ZSWIM8, ZSWIM8-AS1, ENSG00000224195, AL596247.1, ADK, AP3M1, NDUFA8P1,
KAT6B, ZNF503-AS1, ENSG00000233313, ENSG00000223428, LRMDA, AC010997.2, AL731568.1, KCNMA1-AS1, RNU6-1266P, ENSG00000213513, AL450306.1, ZCCHC24, NUTM2B-AS1, NUTM2E, LOC642361, AL512662.2, ENSG00000283101, MBL1P, TSPAN14, GRID1-AS2, MIR346, LDB3, BMPR1A, ENSG00000270874, ADIRF,
GLUD1, AL138767.1, PAPSS2, ACTA2, ENSG00000275693, IFIT1, MIR107, PANK1, PANK1-AS1, ANKRD1, RNU6-740P, ENSG00000289512, HECTD2, FAF2P1, TNKS2, TNKS2-DT, ENSG00000105988, CPEB3, MARCHF5, RNY3P12, HHEX, EXOC6, FRA10AC1, ENSG00000280485, RAB11AP1,
PIPSL, HELLS, CYP2C19, CYP2C9, ACSM6, ZNF518A, AC021037.1, OPALIN, RNA5SP324, PIK3AP1, LCOR, ARHGAP19, ARHGAP19-SLIT1, ENSG00000237169, AL355490.2, ZDHHC16, EXOSC1, GOLGA7B, GOLGA7B-DT, AL513542.1, NKX2-3, SLC25A28, ENSG00000260475, COX15, CUTC,
ENSG00000285932, ERLIN1, CHUK, ENSG00000227492, SEC31B, NDUFB8, ENSG00000255339, LZTS2, LINC01514, RNU2-59P, FGF8, LDB1, PITX3, NFKB2, AL121928.1, ACTR1A, RNU6-43P, ARL3, SFXN2, ENSG00000166272, BORCS7, ENSG00000270316, AL358790.1, AL121929.1, SLK,
ENSG00000289744, LOC102724351, RN7SL524P, COL17A1, SFR1, GSTO2, MIR4482, AL162742.1, ENSG00000287779, ITPRIP, CFAP58, ENSG00000272160, ADD3, MXI1, SMNDC1, DUSP5, AL157786.1, ENSG00000234017, AL139120.1, ENSG00000288933, ENSG00000230165, AC005383.1, AFAP1L2, TRUB1, AC016042.1,
PNLIPRP2, HSPA12A, SLC25A18P1, CACUL1, RPL17P36, MIR4681, RGS10, TIAL1, INPP5F, ENSG00000289966, NACAP2, WDR11, WDR11-DT, ENSG00000227307, RN7SKP167, FGFR2, AC009988.1, NSMCE4A, AC063960.1, DMBT1, IKZF5, ACADSB, BX469938.1, OAT, ZRANB1,
RPS27P18, BCCIP, UROS, DHX32, FANK1-AS1, ENSG00000287326, FOXI2, ENSG00000279725, LOC124900609, ENSG00000279982, DPYSL4, ADGRA1, ENSG00000256925, UTF1, MIR202HG, ADAM8, TUBGCP2, CALY, PRAP1, MIR3944, SIGIRR, LOC124906938, RASSF7, LMNTD2, DEAF1,
ENSG00000279672, POLR2L, TSPAN4, CHID1, BRSK2, CD81, ENSG00000276105, COX6CP18, OSBPL5, TSSC2, RNU6-1143P, C11orf40, TRIM68, OR51S1, ENSG00000229093, OR51J1, ENSG00000224295, OR52E6, ENSG00000234895, LOC124902623, OR10A2, ZNF215, AC087280.2, SYT9, PPFIBP2,
EIF3F, CASC23, TRIM66, SNORA3B, DENND2B, ENSG00000255159, NRIP3, NRIP3-DT, ENSG00000254884, AC132192.1, WEE1, EIF4G2, ENSG00000255309, USP47, AC124276.1, AC009806.1, ENSG00000255401, PSMA1, PDE3B, ENSG00000250640, ENSG00000253072, SOX6, PIK3C2A, AC124301.1, TPH1,
GTF2H1, ENSG00000256361, MISFA, ENSG00000256282, TMEM86A, ENSG00000254966, IGSF22, CSRP3, E2F8, NAV2, ENSG00000270607, ENSG00000171714, MUC15, BBOX1, ENSG00000255227, KCNA4, IMMP1L, ELP4, TCP11L1, ENSG00000255169, ENSG00000254708, CAT, ELF5, EHF, ENSG00000215380,
LDLRAD3, ENSG00000241228, PRR5L, ENSG00000254562, ENSG00000255300, TTC17, AC087521.3, CD82, TSPAN18, TP53I11, ENSG00000254497, ENSG00000255267, LINC02716, SLC35C1, LARGE2, DGKZ, DDB2, CELF1, ENSG00000254879, OR4C3, OR4A45P, OR4A44P, ENSG00000254728, UBTFL9, ENSG00000288177,
OR4A1P, AC109635.6, OR4A2P, OR4A6P, OR4X7P, OR9M1P, OR5J2, OR8U3, OR5M2P, OR5M7P, OR5M12P, CNOT12, PRG2, SLC43A1, TIMM10, SMTNL1, CLP1, EIF4A2P3, OR5B3, FAM111A, FAM111A-DT, LOC100422399, DTX4, OR10V2P, OOSP4A,
MS4A13, CCDC86, ENSG00000256196, CD5, VPS37C, CPSF7, RN7SL23P, SAXO4, RPLP0P2, FADS2, FADS1, BEST1, SCGB1D2, MIR6747, ENSG00000289562, AP001458.1, LBHD1, UQCC3, GNG3, BSCL2, MIR6748, CHRM1, LGALS12, RTN3, ENSG00000271100,
SPINDOC, RNU6-45P, OTUB1, FERMT3, DNAJC4, VEGFB, AP001453.1, PPP1R14B, PPP1R14B-AS1, LOC102723878, CCDC88B, MIR7155, LINC02724, AP005273.2, MAP4K2, EHD1, MIR192, MIR6749, ATG2A, SNX15, VPS51, POLA2, ENSG00000285816, AP000944.6, DPF2,
NEAT1, ENSG00000277599, ENSG00000278050, ENSG00000275948, MIR612, AP000769.6, ENSG00000290061, MAP3K11, PCNX3, RNASEH2C, OVOL1, TSGA10IP, BANF1, EIF1AD, CST6, GAL3ST3, RAB1B, ENSG00000254762, B4GAT1, B4GAT1-DT, PELI3, DPP3, ENSG00000255517, RHOD, CLCF1,
AP003419.3, MIR6752, CABP2, GSTP1, ENSG00000231793, ENSG00000285537, OR7E1P, LRP5, PPP6R3, MRGPRD, MIR3164, LINC02747, CCND1, FADD, MIR6754, ENSG00000248903, OR7E4P, OR7E128P, RNF121, XNDC1N, XNDC1N-ZNF705EP-ALG1L9P, RNU7-105P, ENSG00000256007, ARAP1, ATG16L2,
P2RY6, PAAF1, COA4, ENSG00000256098, RNA5SP343, ENSG00000278879, AP001972.4, SLCO2B1, SNORD15B, MAP6, AP001922.3, AP002340.1, AP003119.1, TSKU, GDPD4, AQP11, ENSG00000255115, INTS4, ENSG00000288393, AP003086.2, MIR708, COX6A1P4, ENSG00000227097, PRCP, DDIAS
